NONHSAG042709
Homo sapiens, miEAA, NPInter mature

microRNAs (5):
hsa-miR-876-5p, hsa-miR-3167, hsa-miR-346, hsa-miR-488-3p, hsa-miR-670-5p
